HP_PERSISTENT_PUPILLARY_MEMBRANE
Homo sapiens, MSigDB 2026.2.Hs, Human Phenotype Ontology

Persistent pupillary membrane. The presence of remnants of a fetal membrane that persist as strands of tissue crossing the pupil. [https://orcid.org/0000-0002-0736-9199]

Exact source: HP:0009917

Members (12):
ADAMTSL4, ATOH7, COL18A1, CPAMD8, FZD4, GJA1, HRAS, HYAL2, NDP, OTX2, POMT2, TRPM3
